# putamen development

Organism: Rattus norvegicus
Source: Gene Ontology annotations
Aspect: biological process
Evidence codes: ISO sequence orthology

The progression of the putamen over time from its initial formation until its mature state. The putamen is the lens-shaped basal ganglion involved with control of voluntary movement in the brain.

Genes annotated directly (1):
- Foxp2 (forkhead box P2): involved in, ISO

Identifier: GO:0021758
Parent terms: is a neural nucleus development; part of striatum development
